# resistance to chemicals: increased (doxycycline | fluconazole)

Organism: Saccharomyces cerevisiae S288C
Source: Saccharomyces Genome Database phenotype annotations

Genes whose perturbation gives this phenotype (1):
- ERG11 (sterol 14-demethylase): overexpression, classical genetics, resistant to the synergistic effects of doxycyline and fluconazole PMID:22564841

Parent terms: is a resistance to chemicals: increased
